TOB2
Homo sapiens, Harmonizome dataset Pathway Commons Protein-Protein Interactions

transducer of ERBB2, 2. TOB2 belongs to the TOB (see TOB1; MIM 605523)/BTG1 (MIM 109580) family of antiproliferative proteins, which are involved in the regulation of cell cycle progression.[supplied by OMIM, Apr 2004] (NCBI Entrez Gene Database, 10766)

Link: http://www.ncbi.nlm.nih.gov/gene/10766
Set type: interacting protein
Association: protein-protein associations from low-throughput or high-throughput protein-protein interaction data
Measurement: association by data aggregation

Genes (23):
FHL2, CNOT9, CPEB3, CNOT2, CNOT7, CHAF1A, CNOT10, CNOT6L, CNOT3, ELAVL1, RAVER1, CAPZA2, UBR5, CNOT11, CNOT1, OBI1, PAN2, PABPC1, BTG3, CNOT8, RPS6KA1, CNOT12, CNOT6
